# hsa-miR-4645-5p

Organism: Homo sapiens
Source: Harmonizome dataset TargetScan Predicted Conserved microRNA Targets
Set type: microRNA
Association: target gene-microRNA associations predicted using conserved miRNA seed sequences
Measurement: association by computational motif search

Genes (422):
C10orf62, EXD1, SIX4, SERTAD4, DOCK11, PLA2G12B, RPE, TMEM245, KCNG1, NXPH1, TTL, MNT, XBP1, KIF3A, WASHC4, INTS13, SLC17A4, BAGE3, PIM2, ERP29, FERMT2, PPM1H, SLAMF8, SPTSSB, CHIC1,
SPTSSA, BAGE2, ZNF132, JADE1, SLC25A32, ANAPC16, RAPGEF2, KCNE4, ZSCAN12, SLC19A2, IMPG2, VTA1, CADM4, FBXW4, TLK1, SLC38A7, SLC9D1, LMAN2L, S100Z, KCND3, GALNT10, BAGE4, BAGE5, ESYT3, DOK1,
MAF1, IL1RAPL1, TNK2, RBBP6, SMAD4, IRF6, BET1, CHMP7, IGSF8, IRX2, LY9, FAM107A, EDC4, ALG2, KAT7, SLC4A3, SYN1, MCAM, MAPRE3, KIAA0753, APLNR, SPOP, SH3BGRL2, GNG2, PICALM,
RHO, TNFRSF1A, KLHL35, BAK1, TMEM126B, SPRED1, SDC1, UBE2D3, CABP4, MARCKSL1, BTN1A1, ACTR1B, EI24, SYNDIG1L, EREG, PHF8, FIGN, IGSF1, WWTR1, ZNF608, SLITRK3, UHRF2, PUM1, SUV39H1, KCTD6,
SPAST, PPP1R1B, FBXO45, SYPL2, KLHL3, DNM1, DIAPH1, PCGF2, ANGPTL2, MRM1, RSBN1, RANBP10, SLC5A1, ATP11C, PIP4K2A, DCTN2, TMEM254, SLC35B4, KCNJ11, SETD1A, LOX, ELOA, GRIN3A, TMEM248, EDA,
DELE1, GSK3B, MOBP, JPH2, WDFY2, UBE4A, ARHGAP35, TESK1, LRP4, NFATC4, ZMAT2, TEX261, AP3B1, CFL1, HMGB1, UBFD1, TSTD2, ANAPC7, NEK9, HOXC10, KDM4A, BCL2L15, UNC5A, DIXDC1, GRIK3,
CAMTA1, TRPC3, ACTR1A, KCNK3, FGFR1, DYNLL2, ANKRD52, IRF1, GAS7, HIF1AN, PTPN3, COL5A2, TMEM132B, ZNF202, FAM168B, RCC2, NPAS3, CDH22, GPR173, IP6K1, ACTR2, ST3GAL6, U2SURP, TENT5C, NLN,
SRPRA, TSPAN33, CXCR3, GRIA4, XYLT1, KRT84, GLIS3, LRRTM2, PPARGC1B, CHST14, AFF3, IGDCC4, ATP13A3, APBA1, ELOB, THRA, TUBB, PCDH9, PIM1, SYT6, PTK7, DCAF7, EPDR1, PLLP, STRBP,
RCOR3, SZRD1, ARHGEF10L, AP2A1, GADL1, ABHD2, POLR1D, CPA4, TUSC2, FOXL2NB, GRM4, PCYT1B, NCS1, DDN, DYRK2, SURF4, AQP1, GRAMD2B, MDN1, CHST11, PFKFB2, CHP1, SLC37A2, CHST6, C3orf18,
PDLIM2, CX3CL1, SHB, UBTF, MLLT6, RDH5, SLC12A4, GDF6, CDK6, PIK3CD, NLGN2, XPO5, GLYR1, TAX1BP3, KLHL29, NFX1, TSPAN18, TIMM50, EXOC7, HDAC9, TMPPE, NUFIP2, CS, CNR1, DUSP4,
AGTRAP, CXXC1, THNSL2, BACE1, KIAA1549L, MYO5A, TAOK2, PNKD, KDM5A, RXRA, EGLN2, NEURL1B, ESYT1, KIAA1671, DVL2, MYO18A, DCAF8, CPLX2, DEDD, ATXN7L3B, TXNRD1, MBD2, BSPRY, WASF3, TMEM97,
VEGFA, ACTN4, DLG4, MYLK2, ATG9A, PGF, MYPOP, MRAS, EFNB1, ATRN, ZSCAN22, SMARCC2, SYVN1, CDS1, TRIM3, DDA1, ALPK3, CDIP1, MFSD6, UTP25, RPS6KA3, NCDN, INSR, SH3BGRL3, PXN,
DIO3, CNOT6L, GIGYF1, PHC2, TRIM14, KDM7A, LYPLA2, SPRY4, PDAP1, CACNG2, ZIC1, ACOX1, KIF21B, KBTBD12, KANK2, SNX27, B3GNT7, FOXM1, CBX5, PIP4P1, CSRNP3, PHLPP2, ALG9, ZFHX2, SLC35F6,
AP1S1, DCP2, SLC6A8, GSG1L, SH3BP2, ZNF831, MAP1LC3A, NECAP1, LMOD1, CYTH4, BCL11B, ETNK1, RAB11A, NRAS, NCMAP, NPTXR, ACVR1B, TEAD3, NICN1, USB1, TANC2, EPM2AIP1, ABCG4, KLF16, NOTCH2NLA,
ONECUT2, ARPC4, ZFYVE27, GTPBP1, SYNPO2, RAB15, VAMP1, BSDC1, TCF4, MED29, VPS37D, MTCL3, SARM1, RAB11FIP5, ADGRG5, ZCCHC14, PLXNA2, MED1, SRRM4, GPT2, MAPKAPK2, MYLK4, FMN1, TAP2, NDEL1,
BEND3, STRN, SEMA3F, GATAD2A, FZD4, EDNRB, ZNRF1, ADAM11, SLC1A2, SEC62, ZBTB47, MLEC, MTHFR, DLG2, PHF21A, IGFBP2, TOR1AIP2, TREML2, HEYL, GLIPR2, IRGQ, LARP1, NUMBL, OTUD3, PEG10,
NSD2, PRELP, GRIN1, BTBD9, TMEM164, HAP1, AFF2, EMX1, EVI5L, CNP, BCAP29, BMF, NPTX1, RASL10B, MAFG, NFASC, ATXN1L, TRIM67, KLHL18, KREMEN1, AGFG2, WASF2

Link: http://www.targetscan.org/cgi-bin/targetscan/vert_70/targetscan.cgi?mirg=hsa-miR-4645-5p
